Relations of Homo sapiens LONP2 in curated interaction databases, through Pathway Commons

LONP2 interacts with AGPS (BioGRID) [PMID 34079125]; AMOT (IntAct/BioGRID) [PMID 19615732]; ARHGEF11 (IntAct/BioGRID) [PMID 32203420]; C4BPA (BioGRID) [PMID 33961781]; CAT (IntAct/BioGRID) [PMID 29568061]; CDC16 (IntAct/BioGRID) [PMID 28514442, 33961781]; DCN (BioGRID) [PMID 26186194]; DKK3 (IntAct/BioGRID) [PMID 28514442, 33961781]; EFTUD2 (BioGRID) [PMID 28515276]; ELAVL1 (BioGRID) [PMID 19322201]; ESR1 (IntAct/BioGRID) [PMID 31527615]; ESR2 (BioGRID) [PMID 29509190]; FBXW11 (BioGRID) [PMID 25515538]; HNRNPH1 (BioGRID) [PMID 26760575]; HSPA12A (BioGRID) [PMID 33961781]; IGFBP4 (BioGRID) [PMID 33961781]; IGH (BioGRID) [PMID 33961781]; IL17A (IntAct/BioGRID) [PMID 26186194, 28514442, 33961781]; IL1R2 (IntAct/BioGRID) [PMID 28514442, 33961781]; LIMK1 (BioGRID) [PMID 33961781]; LY86 (BioGRID) [PMID 33961781]; LYPD2 (BioGRID) [PMID 33961781]; MAP7D2 (IntAct/BioGRID) [PMID 28514442, 33961781]; MAPK6 (IntAct/BioGRID) [PMID 26972000]; MKI67 (IntAct/BioGRID) [PMID 26949251].
LONP2 interacts with MTMR10 (BioGRID) [PMID 27432908]; NEU2 (BioGRID) [PMID 33961781]; NXT1 (BioGRID) [PMID 33961781]; OLFML2B (BioGRID) [PMID 33961781]; OS9 (IntAct/BioGRID) [PMID 22119785, 28514442, 33961781]; PCDHA11 (BioGRID) [PMID 33961781]; PCDHA12 (IntAct/BioGRID) [PMID 28514442, 33961781]; PCDHA3 (BioGRID) [PMID 33961781]; PCDHA4 (IntAct/BioGRID) [PMID 28514442, 33961781]; PCDHA8 (BioGRID) [PMID 33961781]; PCDHA9 (IntAct/BioGRID) [PMID 28514442, 33961781]; PEX14 (IntAct) [PMID 22002062]; PEX5 (BioGRID) [PMID 20178365, 22002062, 30378028]; PLEKHA4 (BioGRID) [PMID 31091453]; PRKN (BioGRID) [PMID 35256949, 35509820]; PRNP (BioGRID) [PMID 36543142]; RB1CC1 (IntAct/BioGRID) [PMID 20562859, 34226595]; RETNLB (BioGRID) [PMID 33961781]; RNF181 (BioGRID) [PMID 33961781]; RSPH9 (IntAct/BioGRID) [PMID 26186194, 27173435, 28514442, 33961781]; SNAI1 (BioGRID) [PMID 29331416]; SUCLA2 (IntAct/BioGRID) [PMID 28514442, 33961781]; SYCE1 (IntAct) [PMID 32296183]; TMOD3 (IntAct/BioGRID) [PMID 28514442, 33961781]; TRIM25 (BioGRID) [PMID 29117863].
LONP2 interacts with TRIM67 (BioGRID) [PMID 36215168]; TYSND1 (IntAct) [PMID 22002062]; VIRMA (BioGRID) [PMID 29507755]; WNK1 (BioGRID) [PMID 35271311]; WWC1 (BioGRID) [PMID 33961781]; WWOX (BioGRID) [PMID 24550385]; WWP2 (BioGRID) [PMID 33961781].